Organism: Candida dubliniensis CD36
Source: Gene Ontology annotations
Aspect: molecular function
Evidence codes: IEA electronic annotation

Genes annotated directly (1):
- LAB5: enables, IEA

GO term: lipoate synthase activity
Catalysis of the reaction: [[Fe-S] cluster scaffold protein carrying a second [4Fe-4S]2+ cluster] + N(6)-octanoyl-L-lysyl-[protein] + 2 oxidized [2Fe-2S]-[ferredoxin] + 2 S-adenosyl-L-methionine + 4 H+ = [[Fe-S] cluster scaffold protein] + N(6)-[(R)-dihydrolipoyl]-L-lysyl-[protein] + 4 Fe3+ + 2 hydrogen sulfide + 2 5'-deoxyadenosine + 2 L-methionine + 2 reduced [2Fe-2S]-[ferredoxin].
Identifier: GO:0016992
Synonyms: lipoic acid synthase
Parent terms: is a sulfurtransferase activity
